retinitis pigmentosa 42
Homo sapiens, Alliance of Genome Resources disease annotations

A retinitis pigmentosa that has material basis in mutation in the KLHL7 gene on chromosome 7p15.3.

Identifier: DOID:0110386
Synonyms: RP42
Parent terms: is a autosomal dominant disease; is a retinitis pigmentosa
Evidence codes: IAGP association of genotype and phenotype

Associated genes (1):
- KLHL7 (kelch like family member 7): implicated, IAGP
